quinolinate metabolic process
Xenopus tropicalis, Gene Ontology annotations

The chemical reactions and pathways involving quinolinate, the anion of quinolinic acid, also known as 2,3-pyridinedicarboxylic acid.

Identifier: GO:0046874
Synonyms: quinolinate metabolism
Parent terms: is a dicarboxylic acid metabolic process; is a pyridine-containing compound metabolic process
Child terms with annotated genes: quinolinate biosynthetic process (3); quinolinate catabolic process (1)
Aspect: biological process
Evidence codes: IBA biological aspect of ancestor

Genes annotated directly (1):
- haao (3-hydroxyanthranilate 3,4-dioxygenase): involved in, IBA

Further genes annotated to more specific terms (3):
qprt, kmo, kynu
